Organism: Rattus norvegicus
Source: Rat Genome Database disease ontology annotations
Evidence codes: ISO sequence orthology

Genes annotated directly (1):
- Krt5 (keratin 5): ISO from CTD; ISO from OMIM; ISO from ClinVar PMID:1049409

Disease: epidermolysis bullosa simplex 2F with mottled pigmentation
An epidermolysis bullosa simplex characterized by generalized blistering with mottled hyper- and hypopigmentation of the skin that has material basis in heterozygous mutation in the keratin-5 gene (KRT5) on chromosome 12q13.13.
Identifier: DOID:0111346
Synonyms: EBS2F; EBSMP; epidermolysis bullosa simplex-MP; epidermolysis bullosa simplex with mottled pigmentation; speckled hyperpigmentation, palmo-plantar punctate keratoses and childhood blistering; speckled hyperpigmentation with punctate palmoplantar keratoses and childhood blistering
Parent terms: is a autosomal dominant disease; is a epidermolysis bullosa simplex
